Organism: Mus musculus
Source: Rat Genome Database disease ontology annotations
Evidence codes: EXP inferred from experiment; IGI genetic interaction; IMP mutant phenotype; ISO sequence orthology

Genes annotated directly (122):
- Acvr1b (activin A receptor, type 1B): ameliorates, ISO PMID:30061637
- Ada (adenosine deaminase): treatment, ISO PMID:17952507
- Adamts2 (ADAM metallopeptidase with thrombospondin type 1 motif 2): ISO from CTD PMID:26139392
- Ago1 (argonaute RISC catalytic subunit 1): ISO from CTD PMID:25756049
- Ago2 (argonaute RISC catalytic subunit 2): ISO from CTD PMID:25756049
- Anxa2 (annexin A2): ISO from CTD PMID:20682992
- Apoa1 (apolipoprotein A-I): ISO from CTD PMID:23056237
- Bap1 (Brca1 associated protein 1): IMP PMID:24928783; ISO from CTD PMID:24928783
- Bcl10 (B cell leukemia/lymphoma 10): ISO from CTD; ISO from ClinVar; ISO from OMIM
- Bcl2 (B cell leukemia/lymphoma 2): ISO from CTD PMID:16850164
- C9 (complement component 9): ISO from CTD PMID:23056237
- Calb2 (calbindin 2): ISO from CTD PMID:22784439
- Ccl27a (C-C motif chemokine ligand 27A): ISO from CTD PMID:25162674
- Ccl3 (C-C motif chemokine ligand 3): ISO from CTD PMID:25162674
- Ccl5 (C-C motif chemokine ligand 5): ISO from CTD PMID:25162674
- Ccl7 (C-C motif chemokine ligand 7): ISO from CTD PMID:25162674
- Ccl9 (C-C motif chemokine ligand 9): ISO from CTD PMID:23056237
- Ccne2 (cyclin E2): ISO from CTD PMID:25756049
- Cd40 (CD40 antigen): treatment, IMP PMID:22002241
- Cdh5 (cadherin 5): ISO from CTD PMID:28377727
- Cdk6 (cyclin dependent kinase 6): ISO from CTD PMID:25756049
- Cdkn1a (cyclin dependent kinase inhibitor 1A): ISO from CTD PMID:11453316
- Cdkn2a (cyclin dependent kinase inhibitor 2A): ISO from CTD PMID:19223589
- Cfap45 (cilia and flagella associated protein 45): ISO from CTD PMID:26928227
- Cldn10 (claudin 10): ISO from CTD PMID:28377727
- Cldn15 (claudin 15): ISO from CTD PMID:28377727
- Cldn4 (claudin 4): ISO from CTD PMID:28377727
- Cldn5 (claudin 5): ISO from CTD PMID:28377727
- Cldn8 (claudin 8): ISO from CTD PMID:28377727
- Clec11a (C-type lectin domain family 11, member a): ISO from CTD PMID:25162674
- Col12a1 (collagen, type XII, alpha 1): ISO from CTD PMID:25756049
- Copg1 (coatomer protein complex, subunit gamma 1): ISO from CTD PMID:26463840
- Csf1 (colony stimulating factor 1 (macrophage)): ISO from CTD PMID:25162674
- Ctnnb1 (catenin beta 1): ISO from CTD PMID:22784439
- Cxcl12 (C-X-C motif chemokine ligand 12): ISO from CTD PMID:25162674
- Cxcl13 (C-X-C motif chemokine ligand 13): ISO from CTD PMID:23056237
- Cxcl15 (C-X-C motif chemokine ligand 15): ISO from CTD PMID:25162674
- Cxcl9 (C-X-C motif chemokine ligand 9): ISO from CTD PMID:25162674
- Ddx3x (DEAD box helicase 3, X-linked): ISO from CTD PMID:26928227
- Ddx51 (DEAD box helicase 51): ISO from CTD PMID:26928227
- Efemp1 (epidermal growth factor-containing fibulin-like extracellular matrix protein 1): ISO from CTD PMID:27032653
- Egfr (epidermal growth factor receptor): ISO from CTD PMID:27032653
- Enox2 (ecto-NOX disulfide-thiol exchanger 2): ISO from CTD PMID:26807072
- Ephx1 (epoxide hydrolase 1, microsomal): ISO from CTD PMID:16697254
- F9 (coagulation factor IX): ISO from CTD PMID:23056237
- Fgd6 (FYVE, RhoGEF and PH domain containing 6): ISO from CTD PMID:25756049
- Fgf18 (fibroblast growth factor 18): ISO from CTD PMID:25756049
- Fgf9 (fibroblast growth factor 9): ISO from CTD PMID:25756049
- Fn1 (fibronectin 1): ISO from CTD PMID:23056237
- Fth1 (ferritin heavy polypeptide 1): ISO from CTD PMID:26818092
- Gpr27 (G protein-coupled receptor 27): ISO from CTD PMID:25756049
- Gpr37 (G protein-coupled receptor 37): ISO from CTD PMID:25756049
- Gstm1 (glutathione S-transferase, mu 1): ISO from CTD PMID:16697254; ISO PMID:7606714
- Hdac4 (histone deacetylase 4): ISO from CTD PMID:25756049
- Heph (hephaestin): ISO from CTD PMID:26818092
- Hgf (hepatocyte growth factor): ISO from CTD PMID:25162674
- Htra1 (HtrA serine peptidase 1): disease progression, ISO PMID:18681782
- Icam2 (intercellular adhesion molecule 2): ISO from CTD PMID:23056237
- Ifng (interferon gamma): ISO from CTD PMID:25162674
- Igf2bp3 (insulin-like growth factor 2 mRNA binding protein 3): ISO from CTD PMID:23621518
- Il12b (interleukin 12b): ISO from CTD PMID:25162674
- Il1a (interleukin 1 alpha): ISO from CTD PMID:25162674
- Il2ra (interleukin 2 receptor, alpha chain): ISO from CTD PMID:25162674
- Il3 (interleukin 3): ISO from CTD PMID:25162674
- Il4 (interleukin 4): ISO from CTD PMID:25162674
- Il6 (interleukin 6): ISO from CTD PMID:25162674
- Ilk (integrin linked kinase): ISO from CTD PMID:23045294
- Kat5 (K(lysine) acetyltransferase 5): ISO from CTD PMID:26780987
- Kit (Kit proto-oncogene receptor tyrosine kinase): ISO from CTD PMID:23056237
- Limch1 (LIM and calponin homology domains 1): ISO from CTD PMID:25756049
- Lta (lymphotoxin A): ISO from CTD PMID:25162674
- Mcam (melanoma cell adhesion molecule): ISO from CTD PMID:22784439 | disease progression, ISO PMID:23621518
- Mdk (midkine): ISO from CTD PMID:23056237
- Met (met proto-oncogene, receptor tyrosine kinase): ISO from CTD PMID:25756049
- Mif (macrophage migration inhibitory factor (glycosylation-inhibiting factor)): ISO from CTD PMID:25162674
- Mir125a (microRNA 125a): ISO from CTD PMID:25756049
- Mir126a (microRNA 126a): ISO from CTD PMID:21483773
- Mir32 (microRNA 32): ISO from CTD PMID:27716620
- Mir484 (microRNA 484): ISO from CTD PMID:25756049
- Mlana (melan-A): ISO from CTD PMID:22784439
- Msln (mesothelin): ISO from CTD PMID:19190155
- Mtmr4 (myotubularin related protein 4): ISO from CTD PMID:25756049
- Muc1 (mucin 1, transmembrane): ISO from CTD PMID:22784439
- Nanos1 (nanos C2HC-type zinc finger 1): ISO from CTD PMID:25756049
- Nat2 (N-acetyltransferase 2 (arylamine N-acetyltransferase)): ISO from CTD PMID:16697254 | susceptibility, ISO PMID:15993904
- Nf2 (neurofibromin 2): IGI PMID:32271879; ISO from CTD PMID:23435014 | disease progression, IMP PMID:16166281
- Ngf (nerve growth factor): ISO from CTD PMID:25162674
- Osmr (oncostatin M receptor): ISO from CTD PMID:25756049
- Parp1 (poly (ADP-ribose) polymerase family, member 1): ISO from CTD PMID:21543585
- Pdpn (podoplanin): ISO from CTD PMID:22784439
- Pllp (plasma membrane proteolipid): ISO from CTD PMID:25756049
- Ptprf (protein tyrosine phosphatase receptor type F): ISO from CTD PMID:25756049
- Pycard (PYD and CARD domain containing): ISO from CTD PMID:26935421
- Raf1 (Raf1 proto-oncogene, serine/threonine kinase): ISO from CTD PMID:25756049
- Rxra (retinoid X receptor alpha): ISO from CTD PMID:25756049
- Ryr2 (ryanodine receptor 2, cardiac): ISO from CTD PMID:26928227
- S100b (S100 protein, beta polypeptide, neural): ISO from CTD PMID:28377727
- Sdc1 (syndecan 1): ISO from CTD PMID:27032653
- Sema4f (sema domain, immunoglobulin domain (Ig), TM domain, and short cytoplasmic domain): ISO from CTD PMID:25756049
- Serpina4-ps1 (serine (or cysteine) peptidase inhibitor, clade A, member 4, pseudogene 1): ISO from CTD PMID:23056237
- Setd2 (SET domain containing 2): ISO from CTD PMID:26928227; ISO PMID:27834213
- Setdb1 (SET domain, bifurcated 1): ISO from CTD PMID:26928227
- Sf3b1 (splicing factor 3b, subunit 1): ISO from CTD PMID:26928227
- Shbg (sex hormone binding globulin): ISO from CTD PMID:28377727
- Slc22a5 (solute carrier family 22 (organic cation transporter), member 5): ISO from CTD PMID:25756049
- Slc2a1 (solute carrier family 2 (facilitated glucose transporter), member 1): ISO from CTD PMID:22784439
- Smarca2 (SWI/SNF related BAF chromatin remodeling complex subunit ATPase 2): ISO from CTD PMID:25756049
- Sod2 (superoxide dismutase 2, mitochondrial): ISO from CTD PMID:20617513
- Tbl1xr1 (Tbl1x/y related 1): ISO from CTD PMID:25756049
- Tfdp2 (transcription factor Dp 2): ISO from CTD PMID:25756049
- Tgfb2 (transforming growth factor, beta 2): ISO from CTD PMID:25756049
- Tnfrsf8 (tumor necrosis factor receptor superfamily, member 8): ISO from CTD PMID:23056237
- Traf7 (TNF receptor-associated factor 7): ISO from CTD PMID:26928227
- Trf (transferrin): ISO from CTD PMID:26818092
- Trp53 (transformation related protein 53): EXP from CTD PMID:37441092; ISO from CTD PMID:26928227
- Txn1 (thioredoxin 1): ISO from CTD PMID:27032653
- Ulk2 (unc-51 like kinase 2): ISO from CTD PMID:26928227
- Vim (vimentin): ISO from CTD PMID:22784439
- Wnt3 (WNT family member 3): ISO from CTD PMID:25756049
- Wt1 (WT1 transcription factor): ISO from OMIM; ISO from ClinVar PMID:10094551; ISO from CTD PMID:22784439
- Wwc1 (WW, C2 and coiled-coil domain containing 1): ISO from CTD PMID:25756049
- Xrcc1 (X-ray repair complementing 1): treatment, ISO PMID:22982660

Further genes annotated to more specific terms (20):
- Birc5 (baculoviral IAP repeat-containing 5)
- Birc7 (baculoviral IAP repeat-containing 7)
- Chrna7 (cholinergic receptor, nicotinic, alpha polypeptide 7)
- Csf1r (colony stimulating factor 1 receptor)
- Emx2 (empty spiracles homeobox 2)
- Ezh2 (enhancer of zeste 2 polycomb repressive complex 2 subunit)
- Il7r (interleukin 7 receptor)
- Kdm6a (lysine (K)-specific demethylase 6A)
- Lats1 (large tumor suppressor)
- Lats2 (large tumor suppressor 2)
- Mecom (MDS1 and EVI1 complex locus)
- Mir192 (microRNA 192)
- Mir193a (microRNA 193a)
- Mir200b (microRNA 200b)
- Mlh1 (mutL homolog 1)
- Ncoa2 (nuclear receptor coactivator 2)
- Rad21 (RAD21 cohesin complex component)
- Slc7a5 (solute carrier family 7 (cationic amino acid transporter, y+ system), member 5)
- Smo (smoothened, frizzled class receptor)
- Xiap (X-linked inhibitor of apoptosis)

Disease: malignant mesothelioma
A cell type cancer that has material basis in mesothelial tissue that develops from the thin layer of tissue that covers many of the internal organs. Exposure to airborne asbestos particles increases one's risk of developing malignant mesothelioma.
Identifier: DOID:1790
Synonyms: advanced malignant mesothelioma; asbestos-related malignant mesothelioma; diffuse malignant mesothelioma; malignant tumor of mesothelium; MESOM; somatic mesothelioma
Parent terms: is a squamous cell carcinoma; is a Mesothelioma; is a Lung Neoplasms
Child terms with annotated genes: peritoneal mesothelioma (4); sarcomatoid mesothelioma (1); malignant pleural mesothelioma (20)
